# tRNA (guanine-N7)-methylation

Organism: Mus musculus
Source: Gene Ontology annotations
Aspect: biological process
Evidence codes: IEA electronic annotation; ISO sequence orthology; ISS sequence or structural similarity

The process whereby a guanine in a tRNA is methylated at the N7 position of guanine.

Genes annotated directly (3):
- Akt1 (Akt serine/threonine kinase 1): acts upstream of or within, ISO
- Wdr4 (WD repeat domain 4): involved in, ISS; IEA; ISO
- Mettl1 (methyltransferase 1, tRNA methylguanosine): involved in, ISS; IEA; ISO

Identifier: GO:0106004
Parent terms: is a tRNA methylation; is a RNA (guanine-N7)-methylation
